Organism: Danio rerio
Source: FishEnrichr library KEGG 2019
Set type: genes taking part in a curated pathway

Genes (201):
atp1a1a.2, ppp2r5d, atp2b1a, tnnc1a, ppp2r5cb, ppp2r2ca, tpm2, cacnb4a, prkacaa, tnnt2a, atp1a1a.3, atp1b4, atp1b3a, myl4, slc9a1a, si:dkey-206f10.1, atf7b, cacnb3a, atp1b1b, atp1a1b, ppp2r2aa, myl2b, cacng3a, bcl2b, ppp2cb,
actc1b, creb3l2, ryr2a, camk2g1, ppp2r1bb, cacna1da, atp1a1a.5, cacna2d3a, gnai2b, ppp2r2cb, gnai1, rapgef3, adcy1b, atp1a1a.1, tpm1, atp2b1b, agtr2, ppp2r5b, ppp2cab, camk2g2, adcy1a, adcy5, cacng7a, ppp1cc, calm2b,
camk2b1, ppp2caa, cacnb1, camk2d1, adrb1, cacng4b, gna11a, cacna1c, calm3b, bcl2a, gna14, plcb4, atp2b2, gnas, mapk12a, cacng8b, adrb3a, atf4b, adrb2a, adra1aa, pik3r5, adcy2b, mapk1, cacna2d4a, gnaq,
akt2, atp1a2a, creb5b, calm1b, ppp2r2bb, prkacab, akt2l, calm1a, scn1bb, zgc:171775, scn5lab, adra1ab, atp2b3a, crema, fxyd2, cacng2a, mapk11, adcy2a, agtr1a, camk2d2, ppp2r5eb, akt3a, atp1b2a, plcb2, ppp2r3b,
pik3cg, atp1b2b, scn4ba, pik3r6b, creb1a, atf2, creb3l3a, tpm3, cacna1sa, mapk3, rapgef4a, atf6b, cacna2d2b, agt, creb3l3l, prkcaa, adra1d, adcy3a, adra1bb, prkacba, ppp2r5ca, myh7ba, ppp1cbl, calm3a, gna15.1,
cacnb2a, camk2b, cacna2d1a, atp1b1a, atp1b3b, cacng5a, atp1a3b, mapk13, ppp2r1ba, atp1a1a.4, cacng1b, ppp2r3c, myh7, cacng1a, slc9a1b, actc2, cacna1fb, ryr2b, tpm4b, tpm4a, ppp1cb, mapk12b, adrb2b, cacna1sb, gna15.4,
cacng6b, atp1a3a, camk2a, adcy6a, ppp1caa, adra1ba, mapk14a, atf4a, prkacbb, calm2a, adcy9, atp2b3b, mapk14b, creb3l4, tpma, agtr1b, gnaia, tnnc1b, ppp2r5a, cacng6a, ppp2r3a, calml4a, adrb3b, cacnb4b, prkcab,
pln1, ppp2r2ab, ppp2r2d, creb3l1, kcnq1.1, myh7l, gnai2a, plcb3, ppp2r5ea, scn1ba, myl2a, rps6ka5, gnai3, si:rp71-17i16.5, cacna2d3, cacng3b, ppp1cab, akt3b, scn12aa, si:ch211-132f19.7, akt1, adcy8, cacng5b, adcy7, adcy6b,
actc1a

Gene set: Adrenergic signaling in cardiomyocytes
